FCN2 (Homo sapiens): relations recorded in curated interaction databases

FCN2 interacts with ALB (IntAct) [PMID 27141819, 34290717]; B2M (IntAct) [PMID 27141819]; CR1 (IntAct) [PMID 23460739]; CRP (IntAct) [PMID 17581635]; FCN1 (IntAct/BioGRID) [PMID 26186194, 28514442, 33961781]; FCN3 (IntAct) [PMID 23785123, 32094208]; FFAR2 (IntAct) [PMID 21037097]; FN1 (IntAct) [PMID 27141819]; LRP1 (IntAct) [PMID 21054788]; MASP1 (IntAct/BioGRID/HPRD) [PMID 12421953, 19939495, 21035894, 23460739, 23785123]; MASP2 (IntAct/BioGRID/HPRD) [PMID 12421953, 15117939, 23785123].